Organism: Mus musculus
Source: Gene Ontology annotations
Aspect: biological process
Evidence codes: IBA biological aspect of ancestor; IDA direct assay; IEA electronic annotation; IGI genetic interaction; IMP mutant phenotype; ISO sequence orthology; ISS sequence or structural similarity; TAS traceable author statement

Genes annotated directly (13):
- Prkcsh (protein kinase C substrate 80K-H): acts upstream of or within, TAS PMID:9148925 | involved in, ISS; IBA; ISO
- St8sia3 (ST8 alpha-N-acetyl-neuraminide alpha-2,8-sialyltransferase 3): involved in, ISS; IBA; IEA; ISO
- Man1c1 (mannosidase, alpha, class 1C, member 1): involved in, IEA
- Mgat4a (mannoside acetylglucosaminyltransferase 4, isoenzyme A): involved in, IDA PMID:16377570
- Ganab (alpha glucosidase 2 alpha neutral subunit): acts upstream of or within, TAS PMID:9148925 | involved in, IDA PMID:27462106; ISS; IBA; IEA; 1 more
- Man1b1 (mannosidase, alpha, class 1B, member 1): involved in, ISO
- Pofut4 (protein O-fucosyltransferase 4): involved in, ISS; IEA; ISO
- Fut9 (fucosyltransferase 9): involved in, IDA PMID:23986452; IEA; ISO
- St8sia2 (ST8 alpha-N-acetyl-neuraminide alpha-2,8-sialyltransferase 2): involved in, IBA; IEA; ISO
- Man2a1 (mannosidase 2, alpha 1): acts upstream of or within, IGI with Man2a2 (occurs in embryo) PMID:16754854 | involved in, IBA; ISO
- St8sia4 (ST8 alpha-N-acetyl-neuraminide alpha-2,8-sialyltransferase 4): involved in, IBA; IEA; ISO
- Pofut3 (protein O-fucosyltransferase 3): involved in, IDA PMID:23986452; IEA; ISO
- Fut8 (fucosyltransferase 8): acts upstream of or within, IMP PMID:24619415 | involved in, IEA

Genes annotated directly: involved in, IBA (6):
- Engase (endo-beta-N-acetylglucosaminidase)
- Ganc (glucosidase, alpha; neutral C)
- Man2a2 (mannosidase 2, alpha 2)
- St8sia1 (ST8 alpha-N-acetyl-neuraminide alpha-2,8-sialyltransferase 1)
- St8sia5 (ST8 alpha-N-acetyl-neuraminide alpha-2,8-sialyltransferase 5)
- St8sia6 (ST8 alpha-N-acetyl-neuraminide alpha-2,8-sialyltransferase 6)

Further genes annotated to more specific terms (1):
Gnptab

GO term: N-glycan processing
The conversion of N-linked glycan (N = nitrogen) structures from the initially transferred oligosaccharide to a mature form, by the actions of glycosidases and glycosyltransferases. The early processing steps are conserved and play roles in glycoprotein folding and trafficking.
Identifier: GO:0006491
Synonyms: N-linked glycoprotein maturation
Parent terms: is a glycoprotein biosynthetic process; part of protein N-linked glycosylation
Child terms with annotated genes: N-glycan processing to lysosome (1); endoplasmic reticulum N-glycan trimming (1)
